Compound: Labetalol hydrochloride
Species: Homo sapiens
Database: DSigDB
Evidence: approved drug, PubChem bioassay activity

Targets (13):
- ADRB2 (adrenoceptor beta 2)
- ADRB3 (adrenoceptor beta 3)
- ADRB1 (adrenoceptor beta 1)
- ADRA1D (adrenoceptor alpha 1D)
- ADRA2B (adrenoceptor alpha 2B)
- NPY1R (neuropeptide Y receptor Y1)
- ADRA2A (adrenoceptor alpha 2A)
- ADRA2C (adrenoceptor alpha 2C)
- DRD2 (dopamine receptor D2)
- NPY2R (neuropeptide Y receptor Y2)
- ADRA1B (adrenoceptor alpha 1B)
- ADRA1A (adrenoceptor alpha 1A)
- ABCB1 (ATP binding cassette subfamily B member 1)
